Curated Gene Ontology annotations of one organism
Evidence codes: ISS sequence or structural similarity

biotin biosynthetic process (biological process, GO:0009102)
- Amet_3634 (8-amino-7-oxononanoate synthase): involved in, ISS

glycerol metabolic process (biological process, GO:0006071)
- glpK (Glycerol kinase): involved in, ISS

bacterial microcompartment (cellular component, GO:0031469)
- pduL (Phosphate propanoyltransferase): located in, ISS

8-amino-7-oxononanoate synthase activity (molecular function, GO:0008710)
- Amet_3634: enables, ISS

glycerol kinase activity (molecular function, GO:0004370)
- glpK: enables, ISS

glycine C-acetyltransferase activity (molecular function, GO:0008890)
- Amet_3634: enables, ISS

glycine-tRNA ligase activity (molecular function, GO:0004820)
- glyQS (Glycine--tRNA ligase): enables, ISS

protein dimerization activity (molecular function, GO:0046983)
- glyQS: enables, ISS

pyridoxal phosphate binding (molecular function, GO:0030170)
- Amet_3634: enables, ISS

Organism: Alkaliphilus metalliredigens QYMF
